# neuromedin B receptor binding

Organism: Gallus gallus
Source: Gene Ontology annotations
Aspect: molecular function
Evidence codes: IBA biological aspect of ancestor

Binding to a neuromedin B receptor.

Genes annotated directly (1):
- NMB (neuromedin B): enables, IBA

Identifier: GO:0031710
Parent terms: is a bombesin receptor binding
